regulation of COPII vesicle uncoating
Macaca mulatta, Gene Ontology annotations

Any process that modulates the frequency, rate or extent of COPII vesicle uncoating, the process in which COPII vesicle coat proteins are disassembled, and released.

Identifier: GO:0090111
Parent terms: is a regulation of protein-containing complex disassembly
Regulates: regulates COPII vesicle uncoating
Aspect: biological process
Evidence codes: IEA electronic annotation

Genes annotated directly (1):
- SHISA5 (shisa family member 5): involved in, IEA
